Organism: Mus musculus
Source: Alliance of Genome Resources disease annotations
Evidence codes: IEA electronic annotation

Associated genes (1):
- Prnp (prion protein): implicated via orthology, IEA based on PRNP (Hsa)

Disease: Huntington's disease-like 1
A prion disease that is characterized by a phenocopy of Huntington disease (unwanted choreatic movements, behavioral and psychiatric disturbances and dementia) that has material basis in autosomal dominant inheritance of 8 extra octapeptide repeats in the prion protein (PRNP) gene on chromosome 20p13.
Identifier: DOID:0090103
Synonyms: early-onset prion disease with prominent psychiatric features; HDL1; HLN1; Huntington disease-like 1; Huntington-Like Neurodegenerative Disorder 1; Huntington-Like Neurodegenerative Disorder, Autosomal Dominant
Parent terms: is a Huntington's disease; is a prion disease
